# FOXI2 (forkhead box I2)

Organism: Homo sapiens
Source: ChEA3 tissue library, all tissues
Content: genes co-expressed with the factor in samples of this tissue

Co-expressed genes (300):
TAS2R2, TAL2, CTB-95D12.1, LDHAL6EP, RP11-707M1.1, AC022153.1, ACTRT2, RP11-299H22.3, RP11-481N16.1, RHBDF1P1, CBX1P3, RP1-223H12.5, AC104297.1, C4orf51, RP1-130L23.1, TAC4, GAPDHP46, RP11-12A20.7, SVIL2P, THEM5, API5P2, CFAP161, TARM1, TRHDE, UBTFL8,
CMIP, RP11-297B17.2, AC079753.4, RPS7P15, SPHAR, PLBD2, SMOX, RP5-1115A15.2, RP11-23J18.1, RPL7P8, AC107081.1, FAM180B, SLC22A12, RP11-458I7.1, RELL2, C10orf53, AC012066.1, GABRB2, DNAAF6, DLGAP3, SPATA2P1, FRMD3, TPTE2P5, ZNF275, BTF3P8,
RP11-432N13.2, CDC27P1, ST13P12, CCDC158, CNOT6LP1, RP11-250H24.2, FAM169BP, SLC22A14, MAP2K1P1, CHMP6, AL356053.1, ALOX12, MARCHF3, MTND1P11, RP3-393P12.1, RP5-1107A17.2, EIF3IP1, MYO1H, TARDBPP2, PTPN18, FAM9A, RNASEH1P2, GGTA1P, RPL7L1P9, SPX,
CACNG2, CLDN14, PLEKHA8P1, SPOCD1, BASP1P1, ACADL, AC079248.1, TMEM140, TTC34, RP13-279N23.2, PF4, DGKK, CXCL16, GSG1L, MC2R, RP11-452D2.2, LY6G6E, DGKA, KASH5, REXO1L2P, SHISAL2A, SSX7, RP11-356C4.6, ZNF670-ZNF695, PPIAL4G,
CYLC2, NUP98, AC109631.1, IKBKE, RP11-536C10.1, HMGB3P20, AC008565.1, ANKLE1, KY, BTBD19, CH17-53B9.2, RANBP3, PCYT1B, LA16C-60H5.7, RP11-50E11.2, OR2L13, OR6R2P, FAM27D1, POU2AF3, PCTP, PTCRA, TFAP4, FOXD4L5, TMEM91, TNFRSF13C,
LINC02898, RP11-536C10.3, PEDS1, KRTAP5-11, PTGS1, MROH7, RP1-131F15.2, GRAP2, CES5A, CR392000.1, RP1-169K13.3, PATE2, RP11-496I2.5, SSUH2, DRC11L, NMRK1, NLRP11, RP11-1109M24.13, INPP5A, RP11-348H3.2, KLF17P1, SEC14L1, AC009299.4, ADGRE4P, ABO,
GRM2, CYP4F35P, USB1, CDH26, AOX2P, PRKG1, SLC25A43, NDP, SMIM8, RP11-321E2.2, AKAP19, ATXN3, CD180, LRRC74B, CCDC7, ADGRF2P, ZNF585B, PABPC1L2B, SELP, VSIG2, ITGA2B, AC009237.8, AC097713.5, RP11-397P13.6, RP1-97D16.1,
ABCA6, ARL10, SHANK1, MAX, TMEM250, C9orf152, ABCB11, FAM90A12, GABRR3, ADAP1, SMIM5, AL356289.1, MYLK3, SH3GL1P1, SPATA6, AC013439.4, AC064836.3, ODAD4, RP11-30K9.7, NAP1L4P1, HNRNPA1P15, HLA-V, ZC3HAV1L, TUBA8, MAPK6P3,
RP11-652G5.1, DMRTA1, DOK6, HTATIP2, STXBP2, ADRB3, BORCS8, RP11-950K24.2, PIPSL, BAD, RP11-185N2.1, RP11-885B4.2, PDP2, RP11-533K11.1, TPH2, LPAL2, PRDM11, SBSPON, RP11-814E24.1, IFT38, KLHL32, BPIFA3, AL023806.1, ROPN1, NUPR1,
KRT26, ANKMY1, CXCR2P1, RP11-170L3.4, RP13-395E19.4, RP11-80I15.1, TRBJ1-6, CIDECP1, BP-21264C1.1, CCER1, CLHC1, OR2C3, SH3BGRL2, MUC3A, GABRE, AL136097.1, APOL4, ZNF19, GLUD1P6, SLC14A2, SLC17A5, GUCY1B1, ADCY10, ADAMTSL5, RP11-47I22.4,
WFDC1, CRPPA, NBPF9, ZNF101, RP11-453N18.1, SLC2A11, MACC1, EFHC1, GOLGA2P9, HTN1, FAM27E3, CROCC2, HIGD1AP14, RP11-1109M24.14, SPTLC3, RP11-38O23.4, SNAPC3, WRNIP1, GLIPR1L2, ACSM6, SETP2, MEIOC, ZC3H11D, AC109486.1, ATP8A2P1,
ZAN, GTF2IP12, AFG1L, PPIC, LPIN1, PNMA5, SRD5A1, SPATA3, TTC7B, CAPS2, SRSF8, MED14, PLEKHA4, OST4, SYT2, EFCAB12, PGBDF, NEUROD2, GIPC3, PKMP3, ACOXL, ZBTB7C, INSL6, SMCO4, PRRT3
